microRNA set: Alzheimer Disease
Species: Homo sapiens
Database: miEAA, miRWalk Diseases mature

microRNAs (3):
hsa-miR-101-3p hsa-miR-146a-5p hsa-miR-29a-3p
